# KDM5B (lysine demethylase 5B)

Organism: Homo sapiens
Source: ChEA3 tissue library, fibroblast
Content: genes co-expressed with the factor in samples of this tissue

Co-expressed genes (300):
UBR5, LRBA, PCDHAC1, KIF1A, SEPTIN3, FAT3, MATR3, NAP1L2, FAM131B, SCAMP5, ADGRL1, CHD8, ATP8A1, KIF5C, ZNF609, TCF20, XPR1, GTPBP1, NELL2, GRK3, RMND5A, FNBP1L, DICER1, FAM169A, CDS1,
GOLGA2P7, ALMS1, TET1, HOMER1, PHF3, SF3B1, ZMYM2, KDM1A, ATF7IP, ROBO1, BRSK1, PPM1L, LMTK3, NSD1, CELF1, USP9X, DCLK1, BIRC6, CYFIP2, ADAM22, STRBP, CLASP2, MTOR, KIF1B, TTBK1,
ADCY1, RANBP2, RLF, CRY2, PUM1, RRM2B, OGDHL, RIMS4, TEX15, MGA, LAPTM4B, MAP7, JMJD1C, ARFGEF1, CSRNP3, MBTD1, IGFBP2, DOCK3, AFDN, LMTK2, ENHO, BCL2L1, KIDINS220, KRTAP5-2, ITM2A,
TMEM132B, PODXL2, ZDBF2, CELSR3, KIF21B, BTAF1, CA11, SALL2, SNN, AEN, DUSP26, JPH3, SNRPN, HERC1, SLAIN1, REPS1, ARFGEF3, SCAF8, SP4, PREX2, AKAP8L, JARID2, SYT1, COL25A1, SBF2,
EIF4B, BRSK2, P2RY1, BMF, HSD17B4, CNTN1, PPFIA3, ZNF532, NRSN1, FZD3, NBEA, CEP85L, WNK3, ANKRD17, EHMT2, CXADR, SORL1, EFNA3, PPM1E, TMEM151B, XKR7, PEG10, SPTBN2, FEM1B, RRAGD,
SPTBN1, CLCN4, GRID2, ZNF608, GRIP1, DUSP8, TCEAL2, GPRIN3, CACHD1, ZNF398, DDX17, KDM6A, BCR, LIN28A, PANK3, CACNA1B, TC2N, SMARCA5, RARB, EPB41L4B, MTCL3, TTC9, CECR2, RALGAPA1, CHD4,
DTX3, TRIM71, IL17RD, FOXN3, NRXN1, FHIP1A, DIPK1B, MEX3A, SNAP25, ADGRL2, MED12L, EPB41, NCOA1, CCND2, BLTP1, R3HDM2P1, ESRP1, DUSP16, GTF3C1, WSCD1, N4BP3, MDN1, APC, ZNF462, PHC1,
RYR2, MAP3K9, LIN28B, ADGRV1, ARVCF, TLE1, POU2F1, IGF2BP1, BEND4, LRRC4B, PPM1H, YTHDC1, CCDC88C, TRIM24, NCAM2, HNRNPC, LRRC8B, GABRB3, RCOR2, ZBTB37, USP44, FBXO21, CTNNB1, GRM5, IGF1,
FAM171A2, NRXN2, ZNF423, MYT1L, TOP2B, PDZD4, PPP1R16B, MAL2, SLC8A3, F11R, SALL4, MYCN, DCP2, SLC23A2, TRIM9, CHD6, WDFY3, CD24, MIB1, TNIK, CAND1, ADD2, KIF21A, RPRD1A, TNKS,
CGNL1, KBTBD11, BNIP3P9, CACNG7, MED13, PCSK1N, PHLPP1, ARL5B, RP11-255H23.2, MYSM1, AIF1L, FBXL21P, CAMKV, CRIP3, MIA3, STOX2, RIMBP2, CCNL2P1, BCL9, PPP2R2B, SPG11, AC012078.2, RBM12B, NKAIN1, HLF,
VASH2, SFPQ, STK26, PNMA8A, SLC38A1, PIK3R1, AGTPBP1, CRMP1, BRINP1, PGM2L1, SINHCAF, IQGAP2, KCNG3, HOOK1, ZFP42, MEX3C, NUFIP2, ADGRB3, L1TD1, NIPSNAP1, PRKCQ, ACVR2B, DENND11, RIMS3, ZNF776,
PROKR1, DENND1C, STRN, LRIG1, MAP3K10, CHD7, KDF1, LHFPL4, TXLNG, LCK, JADE1, TUBB2B, HECTD1, ITPR1, SEPHS1, RUFY3, NLK, PNMA3, VWDE, ADGRB2, PHF21B, ZNF91, HPCAL4, RAB11FIP4, EPHA8
